Resident memory CD8+ T cell, Liver
Mus musculus, CellMarker 2.0

Cell Ontology: CL:0000909
Papers: Glycolipid-peptide vaccination induces liver-resident memory CD8 + T cells that protect against rodent malaria. Science immunology 2020 (PMID 32591409)
Tissue: Liver
Condition: normal

Marker genes (3):
- Cxcr6 (C-X-C motif chemokine receptor 6): experiment (PMID 32591409)
- Cd101 (CD101 antigen): experiment (PMID 32591409)
- Cd69 (CD69 antigen): experiment (PMID 32591409)
